PMC10315853-JCMM-27-1806-s003.xls-TM Vs CTR DN-Gene Id
Homo sapiens, Enrichr library Rummagene signatures

Study: PMC10315853
Set type: gene sets mined from supplementary tables of open-access papers
Resource: https://rummagene.com/

Labelled down (1916):
AADACL4, AADAT, AASS, ABAT, ABCA1, ABCA13, ABCA6, ABCA8, ABCA9, ABCD2, ABCG1, ABCG4, ABHD14A, ACACB, ACADL, ACAN, ACE, ACHE, ACKR3, ACKR4, ACOT11, ACOX2, ACP3, ACP5, ACSBG1,
ACSF2, ACSM3, ACTB, ADAM11, ADAM12, ADAM22, ADAM23, ADAMTS12, ADAMTS20, ADAMTS3, ADAMTS4, ADAMTS5, ADAMTS6, ADAMTSL3, ADAMTSL4, ADD3, ADGRA2, ADGRL2, ADORA1, ADRA2A, ADSS1, AFAP1L2, AFF1, AGAP2, AGBL2,
AGL, AGMO, AIF1L, AK5, AKAP12, AKAP7, ALAD, ALDH1A1, ALDH7A1, AMACR, AMD1, AMER1, AMOT, AMOTL1, AMPH, ANGPT1, ANGPTL7, ANK3, ANKRD33B, ANKRD44, ANKRD50, ANKRD6, ANLN, ANO3, ANP32E,
ANXA9, AP1S3, AP3B2, APBA1, APBA2, APC, APCDD1, APOBEC3B, APOBEC3D, APOBEC3F, APOBEC3G, APOBEC3H, APOE, AQP3, AQP6, ARHGAP11A, ARHGAP15, ARHGAP19, ARHGAP31, ARHGAP33, ARHGAP42, ARHGAP6, ARHGDIB, ARHGEF10, ARHGEF16,
ARHGEF26, ARHGEF3, ARHGEF39, ARHGEF4, ARHGEF6, ARID1A, ARID2, ARL15, ARL6IP1, ARMCX5-GPRASP2, ARNT2, ARRB1, ARSB, ASAP3, ASB2, ASB9, ASF1B, ASIC1, ASPA, ASPM, ASRGL1, ASTN1, ATAD2, ATAD5, ATOH8,
ATP10B, ATP2A1, ATP6V1G2, ATP8B3, ATRIP, ATRX, AUNIP, AURKA, AURKB, AVPR1A, AZGP1, B3GALT1, B3GALT2, B3GNT7, B4GALNT3, B4GALT5, BAALC, BACE2, BAIAP3, BARD1, BCAM, BCHE, BCL2A1, BCL6B, BCL9,
BEAN1, BEND5, BICD1, BIRC5, BLM, BMP8A, BMP8B, BNC2, BOC, BORA, BRCA2, BRI3BP, BRIP1, BRME1, BRMS1L, BRSK2, BRWD3, BSN, BTBD16, BUB1, BUB1B, BZW2, C1QL1, C1QL4, C1QTNF2,
C1QTNF3, C5, C8orf44-SGK3, CA12, CACNB4, CADM3, CADM4, CALM3, CALML4, CAMK2B, CAMK4, CAND2, CAPN3, CARNS1, CASP8AP2, CBX3, CBX5, CCDC102A, CCDC121, CCDC138, CCDC14, CCDC15, CCDC18, CCDC34, CCDC74A,
CCDC74B, CCDC77, CCDC80, CCDC88A, CCN5, CCNA2, CCNB1, CCNB2, CCNE1, CCNE2, CCNF, CCP110, CCR1, CCSAP, CD101, CD109, CD200, CD302, CD37, CD59, CD74, CD83, CDC20, CDC25A, CDC25B,
CDC25C, CDC42BPG, CDC45, CDC7, CDCA2, CDCA3, CDCA4, CDCA5, CDCA7, CDCA7L, CDCA8, CDH11, CDH24, CDHR2, CDHR5, CDK1, CDK18, CDK19, CDK2, CDKN1C, CDKN3, CDT1, CELF2, CELF5, CELSR2,
CEMIP2, CEND1, CENPA, CENPC, CENPE, CENPF, CENPH, CENPI, CENPK, CENPL, CENPM, CENPN, CENPO, CENPP, CENPQ, CENPU, CENPW, CEP128, CEP135, CEP152, CEP170, CEP192, CEP295, CEP55, CEP68,
CEP72, CEP76, CEP78, CEP97, CERS1, CERS4, CERS6, CERT1, CFH, CFI, CHAC2, CHADL, CHAF1A, CHAF1B, CHAMP1, CHD3, CHD6, CHD7, CHD9, CHEK1, CHEK2, CHL1, CHML, CHMP3, CHN1,
CHRDL1, CHRM4, CHRNA5, CHRNE, CHST2, CHST5, CHST6, CHST9, CHSY3, CHTF18, CHURC1-FNTB, CIART, CIB2, CIDEC, CIITA, CILK1, CIP2A, CIT, CKAP2, CKAP2L, CKAP5, CKB, CKS2, CLDN11, CLDN18,
CLDN2, CLEC18A, CLEC18B, CLEC18C, CLPSL2, CLSPN, CMTM1, CMTM5, CNFN, CNIH2, CNP, CNPY4, CNR1, CNR2, CNTF, CNTN1, CNTN2, CNTNAP1, CNTNAP3, CNTNAP3B, CNTNAP3C, CNTRL, COBL, COL11A1, COL11A2,
COL12A1, COL13A1, COL14A1, COL18A1, COL19A1, COL1A1, COL22A1, COL2A1, COL4A1, COL4A2, COL4A5, COL5A3, COL8A1, COL9A1, COL9A2, COLGALT2, COQ8A, CORO1A, CORO1C, CORO6, CP, CPE, CPEB3, CPED1, CPLANE1,
CPN1, CPNE2, CPQ, CPS1, CRACD, CRB2, CREB5, CRISPLD1, CRISPLD2, CRYBG1, CRYL1, CSGALNACT1, CSPG5, CSRNP3, CSRP1, CSRP2, CT55, CTF1, CTNNA3, CTNNBIP1, CTSC, CTSH, CTSK, CTSL, CTSV,
CTXND1, CUBN, CXXC4, CYB5R2, CYBRD1, CYP3A5, CYP4X1, CYP7B1, CYTL1, DAAM2, DAB1, DACT3, DAPK2, DAPL1, DBF4, DBNDD1, DBP, DCC, DCHS1, DCHS2, DCK, DCLRE1B, DCN, DCT, DDAH2,
DDI2, DDIAS, DDN, DEFB107A, DEFB107B, DENND2A, DENND2B, DENND5B, DEPDC1, DEPDC1B, DEPTOR, DGAT2, DHFR, DHFR2, DHTKD1, DIAPH3, DIO2, DIPK1B, DIPK2A, DISC1, DISP1, DISP2, DLGAP5, DLK2, DLX5,
DLX6, DMD, DMRT2, DNA2, DNAAF1, DNAH10, DNAH9, DNAJB7, DNALI1, DNM3, DNMBP, DNMT1, DNMT3B, DOC2A, DOCK1, DOCK10, DOCK4, DOCK7, DOK6, DPF1, DPT, DPY19L2, DPY19L2P1, DPY19L2P2, DPYD,
DRC11, DSC2, DSCC1, DSN1, DTL, DUSP1, DUSP10, DUSP2, DUSP6, DUSP9, DZIP3, E2F1, E2F2, E2F8, EBF3, ECM1, ECT2, EDNRB, EEA1, EEIG2, EEPD1, EFCAB3, EFCAB5, EFCC1, EFEMP1,
EFNB3, EFR3B, EGFLAM, EGLN3, EGR1, EGR2, EGR3, EHF, ELK3, ELOVL2, EMB, EME1, ENAH, ENC1, ENOX1, ENPP1, ENPP2, ENPP3, ENPP5, EPB41L1, EPB41L2, EPB41L4B, EPHA3, EPHB1, EPHB3,
EPS8L2, ERBB3, ERBB4, ERCC6L, ESCO2, ESPL1, ESPN, ESPNL, ESR2, ESRRG, ETV1, EVPL, EXO1, EXOC3L2, EXTL1, F2RL1, F5, FAABTP, FABP6, FABP7, FAM110A, FAM111A, FAM117B, FAM131B, FAM135B,
FAM13C, FAM167B, FAM168A, FAM169A, FAM171A2, FAM184B, FAM222A, FAM78B, FAM81A, FANCA, FANCB, FANCD2, FANCI, FANCM, FAP, FAR2, FARP1, FARP2, FAT3, FAT4, FAXDC2, FBLN1, FBLN7, FBN1, FBXL7,
FBXO2, FBXO41, FBXO5, FBXO7, FCER1G, FCGR2A, FEN1, FES, FFAR1, FFAR3, FGD4, FGD6, FGF1, FGF10, FGF12, FGF5, FGFR3, FGFR4, FGFRL1, FGL2, FHDC1, FHOD3, FIGNL1, FKBP1B, FLRT3,
FLT1, FMNL2, FMNL3, FNBP1L, FNDC5, FNIP2, FNTB, FOLR1, FOS, FOSB, FOXA3, FOXL3, FOXM1, FOXO3, FOXRED2, FREM1, FREM2, FRMD4B, FRMD6, FRMPD3, FRRS1, FSCN1, FSD1, FSTL1, FXYD1,
FXYD3, FXYD7, FZD1, FZD8, G2E3, GAB1, GAB2, GAB3, GAB4, GABPA, GABPB2, GAD1, GAL3ST4, GALNT11, GALNT2, GALNT4, GAP43, GARNL3, GAS1, GAS2L3, GAS7, GASK1B, GATM, GBP1, GBP2,
GBP3, GCHFR, GCNT2, GDF1, GDF11, GEN1, GFAP, GFRA1, GFRA2, GGH, GHR, GINS1, GINS2, GINS3, GINS4, GIPC3, GJA5, GJB1, GJC3, GLCCI1, GLDC, GLI3, GLMN, GLT8D2, GNB4,
GNG12, GNG2, GNG7, GNPTAB, GOLM1, GP1BA, GPC6, GPLD1, GPM6B, GPNMB, GPR137B, GPR137C, GPR153, GPR155, GPR156, GPR158, GPR162, GPR37, GPR37L1, GPR42, GPR55, GPR62, GPRASP2, GPRC5B, GPRIN3,
GPX3, GRAMD1B, GRAMD1C, GRAMD2B, GRIA2, GRIK2, GRIK3, GRIN2A, GRIN2B, GRIN2D, GRM8, GSN, GSTM2, GTSE1, GXYLT2, H2AC20, H2AC4, H2AC8, H2AX, H2AZ2, H2BC5, H2BW1, HACD4, HADH, HAND2,
HAP1, HAPLN1, HAPLN3, HAS2, HASPIN, HAUS8, HCFC2, HEG1, HELLS, HES1, HEXB, HEY2, HFE, HGF, HHIP, HIVEP3, HJURP, HLA-DMA, HLA-DMB, HLA-DOA, HLA-DOB, HLA-DQA1, HLA-DQA2, HLA-DRA, HLA-DRB1,
HLA-DRB3, HLA-DRB4, HLA-DRB5, HLF, HLTF, HMCN1, HMG20A, HMGB1, HMGB2, HMGB3, HMGCR, HMGN5, HMMR, HNRNPA1, HNRNPA1L2, HNRNPA1L3, HOXA11, HOXA13, HOXA3, HOXA4, HOXA6, HOXB13, HOXD1, HPGD, HPN,
HPS5, HR, HROB, HSD17B11, HSPA12A, HSPA12B, HSPG2, HTR2A, HTR2B, HYDIN, HYLS1, ICA1L, ID2, ID3, ID4, IDH2, IFIT2, IFNE, IFT81, IGF2BP3, IGFBP5, IGFBP7, IGFLR1, IGSF11, IGSF3,
IKZF2, IL12A, IL17B, IL17RB, IL17RD, IL17RE, IL1R1, IL22RA1, IL3RA, IMPG2, INAVA, INCENP, INHBA, INKA2, INMT, INPP5F, IQGAP2, IQGAP3, IQSEC1, IRX3, ISL1, ITGA2, ITGA2B, ITGA4, ITGA9,
ITGB2, ITGB3, ITGB4, ITIH6, ITPK1, ITPKB, ITPR2, ITPRID2, ITPRIPL1, ITSN1, JAZF1, JCAD, JMJD1C, JPH1, JPT1, KAT2B, KCNA2, KCNAB3, KCND1, KCNG3, KCNIP3, KCNIP4, KCNJ10, KCNJ3, KCNK5,
KCNMB4, KCTD3, KDM3B, KIAA0586, KIAA1328, KIAA1549L, KIAA1671, KIF11, KIF13A, KIF14, KIF15, KIF18A, KIF18B, KIF20A, KIF20B, KIF22, KIF23, KIF24, KIF26B, KIF2C, KIF4A, KIF4B, KIFBP, KIFC1, KIRREL1,
KIRREL2, KIRREL3, KIT, KLF12, KLHDC8A, KLHL11, KLHL13, KLHL27, KLHL3, KNL1, KNSTRN, KNTC1, KPNA2, KREMEN1, KREMEN2, KRT14, KRT6A, KRT6B, KRT6C, LAD1, LAMA4, LAMB1, LAMC1, LANCL2, LAPTM5,
LARGE1, LAT2, LBR, LCTL, LDLRAD2, LDLRAD3, LDLRAD4, LEF1, LEMD1, LEPR, LFNG, LGI3, LGI4, LGR4, LHX2, LHX9, LIFR, LIG1, LIMD1, LIMD2, LIN9, LIPH, LLGL2, LMCD1, LMNB1,
LMNB2, LMO7, LMTK1, LNX1, LOXL2, LOXL4, LPAR1, LPAR6, LPCAT2, LPL, LRATD2, LRCH2, LRFN1, LRP1B, LRP2, LRP4, LRRC15, LRRC17, LRRC20, LRRC46, LRRC8C, LRRK2, LRRTM2, LRRTM4, LSAMP,
LSR, LTBP2, LUM, LUZP1, LUZP2, LYNX1, LYNX1-SLURP2, LYPD1, LYPD3, LYPD6, LYST, LZTS1, MACIR, MACROD2, MAD2L1, MAF, MAGI1, MAGI3, MAML2, MAML3, MAMSTR, MAN1C1, MAOB, MAP2, MAP2K6,
MAP3K1, MAPK10, MARCKS, MARCKSL1, MARVELD1, MASP2, MAST1, MAST4, MATN2, MBNL3, MBOAT1, MBP, MCC, MCM10, MCM2, MCM3, MCM4, MCM5, MCM6, MCM7, MCM8, MCOLN2, MCTP1, MEF2C, MEGF10,
MEGF8, MEGF9, MEIS1, MELK, MEX3B, MGAM2, MGAT5B, MGP, MICAL3, MIMS1, MIS18A, MIS18BP1, MITF, MKI67, MLLT11, MMP11, MMP15, MMP16, MMP2, MMP8, MND1, MNMIP1, MNS1, MOG, MOXD1,
MPDZ, MPHOSPH9, MPP2, MPZ, MRAP2, MRC2, MREG, MRTFB, MSH5, MSI2, MTBP, MTCL1, MTCL2, MTFR2, MVB12B, MXD3, MYB, MYBL1, MYBL2, MYCL, MYCLP1, MYCN, MYH10, MYH11, MYH14,
MYLIP, MYLK, MYO10, MYO3B, MYO5A, MYO5C, MYORG, MYRF, MYRIP, NACAD, NAGA, NAPEPLD, NAV1, NAV2, NAV3, NCALD, NCAM2, NCAPD2, NCAPD3, NCAPG, NCAPG2, NCAPH, NCK2, NCKAP5, NCOA2,
NCOR2, NDC80, NDE1, NDRG2, NDRG4, NDST3, NECTIN3, NEDD9, NEGR1, NEIL3, NEK2, NEK6, NEMP1, NEMP2, NES, NEURL1B, NFATC1, NFATC2, NFIA, NHSL1, NID1, NID2, NIN, NINJ2, NIPAL1,
NKAIN2, NKAIN3, NKX2-3, NLGN1, NLGN3, NLGN4X, NLGN4Y, NMB, NME1-NME2, NME2, NME2P1, NME4, NMU, NNT, NODAL, NOS1AP, NOSTRIN, NOTCH1, NOTCH2, NOTCH3, NOVA2, NPAT, NPR3, NPY1R, NR1D2,
NR2F2, NRCAM, NREP, NRG2, NRGN, NRM, NRXN3, NSD2, NTM, NTN3, NTRK2, NTSR1, NUCKS1, NUF2, NUP160, NUSAP1, NUTM2A, NUTM2B, NUTM2D, NUTM2E, NUTM2F, NUTM2G, NXN, NXPH3, NYAP1,
NYNRIN, ODAD3, OGFRL1, OIP5, OLFML2A, OLFML2B, OLFML3, OLIG1, OPCML, OPHN1, OPRD1, ORC1, OSBPL1A, OSR1, OTUD7A, OTX1, OXTR, P2RX7, P2RY1, P2RY12, PABPC5, PACSIN2, PADI3, PAFAH1B3, PAG1,
PAK1, PAK3, PALM, PALM3, PAQR8, PARD6G, PARP1, PARPBP, PAX3, PAX9, PBK, PBLD, PBX3, PCBP4, PCDH10, PCDH18, PCDH20, PCDH7, PCDH9, PCDHA2, PCDHA3, PCDHA5, PCDHA6, PCDHA7, PCDHA8,
PCDHA9, PCDHB10, PCDHB11, PCDHB12, PCDHB13, PCDHB14, PCDHB16, PCDHB3, PCDHB4, PCDHB5, PCDHB7, PCDHB8, PCDHB9, PCDHGA1, PCDHGA5, PCDHGA6, PCDHGA9, PCDHGB8P, PCDHGC4, PCDHGC5, PCLAF, PCNA, PCNT, PCOLCE, PCOLCE2,
PCSK1, PCSK5, PCTP, PCYT1B, PDE4B, PDE7B, PDGFD, PDGFRA, PDS5B, PDZD7, PDZRN3, PECR, PEG10, PEG3, PER2, PER3, PEX5L, PFKFB3, PFKFB4, PGAP1, PGF, PGM2L1, PGM5, PHACTR2, PHF19,
PHF21B, PHIP, PHLDB1, PHLPP1, PHTF2, PIANP, PIAS1, PIF1, PIK3IP1, PIK3R1, PIK3R3, PIMREG, PITPNM2, PKMYT1, PKNOX2, PLBD1, PLCB1, PLCD3, PLCE1, PLCH1, PLCL1, PLEKHB1, PLEKHG2, PLEKHG3, PLEKHG5,
PLEKHH1, PLEKHS1, PLK1, PLK2, PLK4, PLLP, PLP1, PLPPR5, PLS3, PLSCR4, PLXND1, PMEPA1, PMP2, PNPLA7, POC1A, POC1B-GALNT4, PODNL1, PODXL, POGLUT3, POLA1, POLA2, POLE, POLE2, POLH, POLK,
POLQ, POP1, POU3F2, PPAN, PPAN-P2RY11, PPFIA4, PPP1R1B, PPP1R3C, PPP2R2B, PRC1, PRDM16, PRELP, PREX1, PRICKLE1, PRICKLE2, PRICKLE4, PRIM1, PRIMA1, PRKCD, PRKD1, PRKD3, PRKDC, PROS1, PRR11, PRR16,
PRR5L, PRRT2, PRRT3, PRSS1, PRSS2, PRSS3, PRSS33, PRSS35, PRSS3P2, PRTG, PSMA8, PSMC3IP, PSRC1, PTCH1, PTGER4, PTGES, PTGFRN, PTN, PTPN13, PTPRJ, PTPRZ1, PTTG1, PTTG2, PTTG3P, PXDN,
PXYLP1, PYGL, PYROXD2, QPRT, RAB15, RAB3B, RAB7B, RAC3, RACGAP1, RAD18, RAD21, RAD51, RAD51AP1, RAD54B, RAD54L, RAG1, RAI1, RAMP1, RAMP2, RANBP2, RAP2A, RAPGEF4, RARB, RASA3, RASA4,
RASA4B, RASAL1, RASEF, RASGEF1B, RASSF2, RASSF5, RBL1, RBM46, RBMS2, RBMS3, RCAN2, RCAN3, RCBTB2, RCCD1, RCOR2, RCVRN, RDM1, RDX, RECK, RECQL4, REEP2, REL, RELL1, RERE, REV3L,
REXO5, RFC2, RFC3, RFC5, RFTN1, RFWD3, RFX7, RGL1, RGMA, RGS12, RGS4, RGS9, RGS9BP, RHBDL2, RHOBTB1, RHOBTB2, RHOJ, RHOU, RHPN2, RHPN2P1, RIMBP3, RIMBP3B, RIMBP3C, RIN2, RIPOR2,
RLBP1, RMI1, RMI2, RNASE1, RNASEH2A, RND2, RNF103-CHMP3, RNF125, RNF130, RNF144A, RNF145, RNF150, RNF152, RNF157, RNF182, RNF39, RNF43, ROBO1, ROCK2, ROPN1, ROPN1B, RPP25, RPS6KA5, RRAGB, RRM1,
RRM2, RSPH9, RTKN2, RTL8A, RTL8B, RTL8C, RTN1, RTTN, RUBCNL, RUMY1, RUMY2, RUMY3, RUMY4, RUNDC3B, RUNX3, RXRG, S100A1, S100A13, S100B, S1PR5, SAA1, SAA2, SACK1D, SACS, SALL2,
SAMD11, SAMD15, SAMD4A, SAPCD1, SAPCD2, SARDH, SASH1, SASS6, SAT1, SBK1, SCARA3, SCARA5, SCARB2, SCEL, SCFD2, SCHIP1, SCIN, SCN1B, SCN2A, SCN3A, SCN8A, SCRG1, SCUBE3, SDC1, SDC3,
SDK1, SEC31B, SECISBP2L, SELENBP1, SELENON, SELENOP, SELL, SELPLG, SEMA3B, SEMA3G, SEMA4G, SEMA5A, SEMA6A, SEMA6B, SEMA6D, SEMA7A, SEPTIN11, SEPTIN4, SEPTIN8, SERF1A, SERF1B, SERPINA3, SERPINA5, SESN3, SESTD1,
SFN, SFT2D3, SGCA, SGCD, SGK1, SGK3, SGO1, SGO2, SH3BGRL, SH3BP2, SH3D19, SH3PXD2A, SHANK3, SHC2, SHC3, SHC4, SHCBP1, SHF, SHISA7, SHMT1, SHPRH, SHROOM2, SHROOM4, SHTN1, SIRPA,
SIRT4, SKA1, SKA2, SKA3, SKI, SKP2, SLAIN1, SLC12A2, SLC16A2, SLC16A8, SLC18A1, SLC22A17, SLC24A2, SLC25A10, SLC26A2, SLC26A4, SLC29A1, SLC30A2, SLC35F1, SLC35F3, SLC38A11, SLC38A3, SLC40A1, SLC44A1, SLC4A4,
SLC4A8, SLC5A4, SLC5A9, SLCO1A2, SLIT3, SLITRK3, SLITRK5, SMARCA1, SMC1A, SMC2, SMC4, SMTN, SMYD1, SNAI1, SNAI2, SNAP25, SNCAIP, SNED1, SNN, SNX1, SNX10, SNX32, SOBP, SOD3, SORBS1,
SORBS2, SORD, SOWAHA, SOX10, SOX2, SOX4, SOX5, SOX6, SOX8, SPAG5, SPARC, SPATA13, SPATA22, SPATA6, SPATA9, SPC24, SPC25, SPDL1, SPICE1, SPIN4, SPINK5, SPINT1, SPOCK1, SPOCK3, SPON2,
SPP1, SPRED1, SPRED2, SPRY4, SPSB1, SPTAN1, SPTBN1, SRPX, SRPX2, SSBP2, SSH2, ST3GAL5, ST8SIA1, ST8SIA4, ST8SIA5, STAC2, STAG2, STAG3, STARD5, STARD8, STARD9, STC1, STIL, STK26, STK32B,
STKLD1, STMN1, STMN3, STON1, STON1-GTF2A1L, STRIP2, STX1B, STXBP5L, SUCLG2, SUFU, SULF2, SULT1A1, SULT1A2, SULT1A3, SULT1A4, SUSD2, SUSD4, SUSD5, SUV39H1, SUV39H2, SVIL, SYCE2, SYNE2, SYNE3, SYNM,
SYNPO2, SYTL4, SYTL5, TAB3, TACC3, TAMALIN, TANC1, TANC2, TBC1D10C, TBC1D16, TBC1D30, TBX2, TBX4, TBXAS1, TCAF1, TCAF2, TCAF2C, TCAP, TCF12, TCF19, TCF4, TCF7L1, TCF7L2, TDP1, TEAD1,
TEDC2, TEF, TENM1, TENT5A, TENT5C, TEP1, TERT, TET1, TF, TFAP2E, TGDS, TGFA, TGFB3, TGFBI, TGFBR3, THEM4, THRA, TIAM1, TICRR, TIE1, TIMELESS, TIMP2, TIPE1, TK1, TLE2,
TLE6, TLL2, TLR1, TLR5, TLX1, TMCC2, TMEM100, TMEM106C, TMEM107, TMEM108, TMEM117, TMEM131L, TMEM132A, TMEM144, TMEM171, TMEM190, TMEM212, TMEM229B, TMEM237, TMEM255A, TMEM52, TMEM64, TMEM86A, TMEM98, TMOD2,
TMPO, TMPRSS15, TMPRSS2, TNFRSF11A, TNFRSF21, TNFSF10, TNIK, TNS1, TNS2, TONSL, TOP2A, TOPBP1, TOX3, TP53I11, TP73, TPD52L1, TPH1, TPPP3, TPX2, TRAF3IP3, TRAIP, TRAK1, TRERF1, TRHDE, TRIB1,
TRIB2, TRIL, TRIM59, TRIM6, TRIM63, TRIM9, TRIP13, TRO, TROAP, TRPC3, TRPM8, TRPV4, TSHZ1, TSHZ2, TSPAN13, TSPAN14, TSPAN15, TSPOAP1, TSSK4, TTC23L, TTC28, TTC39A, TTF2, TTK, TTPA,
TTYH1, TTYH2, TUB, TUBA1A, TUBA1B, TUBA1C, TUBA3C, TUBA3D, TUBA4A, TUBA8, TUBB, TUBB1, TUBB2A, TUBB2B, TUBB3, TUBB4A, TUBB4B, TUBB6, TXNDC16, TYMS, UACA, UBE2C, UBE2T, UBR7, UBXN2A,
UCN2, UHRF1, UNC5C, UNC5D, UNC80, UNG, UPK3B, USH2A, USP37, USP51, UTRN, VANGL2, VASH1, VASH2, VAX1, VCAN, VGLL3, VGLL4, VIT, VPS37B, VRK1, VWA5A, VWCE, WDHD1, WDR17,
WDR62, WDR76, WDR91, WEE1, WNK4, WSCD1, WWP2, WWTR1, XKR5, XRCC2, YPEL1, YPEL2, YPEL4, ZBED6, ZBP1, ZBTB18, ZBTB20, ZC3H11A, ZC3H11B, ZCCHC24, ZEB1, ZEB2, ZFAND4, ZFTA, ZGRF1,
ZHX3, ZKSCAN1, ZMYM1, ZMYM3, ZNF107, ZNF117, ZNF180, ZNF208, ZNF221, ZNF284, ZNF367, ZNF436, ZNF445, ZNF490, ZNF493, ZNF503, ZNF536, ZNF551, ZNF595, ZNF600, ZNF618, ZNF670, ZNF703, ZNF704, ZNF708,
ZNF716, ZNF718, ZNF726, ZNF728, ZNF729, ZNF732, ZNF880, ZNF90, ZNF91, ZNF99, ZSWIM6, ZWILCH, ZWINT, ZXDA, ZXDB, ZYG11A
